Gene set: 19171880-TableS2
Species: Homo sapiens
Database: Harmonizome dataset GeneSigDB Published Gene Signatures
Study: PMID:19171880
Link: http://genesigdb.org/genesigdb/signaturedetail.jsp?signatureId=19171880-TableS2
Set type: PubMedID
Association: gene-PubMedID associations by PubMedID of publication reporting gene signature
Measurement: association by data aggregation

Genes (16):
- SHD (Src homology 2 domain containing transforming protein D)
- DLC1 (DLC1 Rho GTPase activating protein)
- HSPB1 (heat shock protein family B (small) member 1)
- NDFIP1 (Nedd4 family interacting protein 1)
- CEBPA (CCAAT enhancer binding protein alpha)
- RAB13 (RAB13, member RAS oncogene family)
- UGT2B28 (UDP glucuronosyltransferase family 2 member B28)
- CTNNA1 (catenin alpha 1)
- SVOPL (SVOP like)
- LRRC28 (leucine rich repeat containing 28)
- SFXN3 (sideroflexin 3)
- RAB34 (RAB34, member RAS oncogene family)
- SUCLG2 (succinate-CoA ligase GDP-forming subunit beta)
- UMODL1 (uromodulin like 1)
- MARVELD1 (MARVEL domain containing 1)
- TNS3 (tensin 3)
